# response to auditory stimulus

Organism: Macaca mulatta
Source: Gene Ontology annotations
Aspect: biological process
Evidence codes: IBA biological aspect of ancestor; IEA electronic annotation

Any process that results in a change in state or activity of a cell or an organism (in terms of movement, secretion, enzyme production, gene expression, etc.) as a result of an auditory stimulus.

Genes annotated directly (2):
- OTOF (otoferlin): involved in, IBA
- USP53 (ubiquitin specific peptidase 53): involved in, IBA

Genes annotated directly: involved in, IEA (8):
- CHRNA10 (cholinergic receptor nicotinic alpha 10 subunit)
- MDK (midkine)
- UCN (urocortin)
- ATP8A2 (ATPase phospholipid transporting 8A2)
- ATOH7 (atonal bHLH transcription factor 7)
- SCN11A (sodium voltage-gated channel alpha subunit 11)
- CHRNA9 (cholinergic receptor nicotinic alpha 9 subunit)
- PTN (pleiotrophin)

Further genes annotated to more specific terms (7):
CNTNAP2, HTT, NRXN1, NRXN2, STRA6, NEUROG1, TIFAB

Identifier: GO:0010996
Synonyms: response to sound; response to sound stimulus
Parent terms: is a response to mechanical stimulus
Child terms with annotated genes: auditory behavior (7)
